GO term: vesicle fusion
Species: Mus musculus
Database: Gene Ontology annotations
Description: Fusion of the membrane of a transport vesicle with its target membrane.
Identifier: GO:0006906
Parent terms: is a vesicle organization; is a organelle membrane fusion; part of vesicle-mediated transport
Child terms with annotated genes: endosomal vesicle fusion (12); SNARE complex assembly (17); Golgi vesicle fusion to target membrane (2); vesicle fusion with Golgi apparatus (10); vesicle fusion with vacuole (11); multivesicular body-lysosome fusion (12); vesicle fusion with vesicle (1); autophagosome-lysosome fusion (24); autophagosome-endosome fusion (1); phagosome-lysosome fusion (12); vesicle fusion to plasma membrane (18); proacrosomal vesicle fusion (2); secretory granule-lysosome fusion (1)
Aspect: biological process
Evidence codes: IBA biological aspect of ancestor; IDA direct assay; IEA electronic annotation; IGI genetic interaction; IMP mutant phenotype; ISO sequence orthology; ISS sequence or structural similarity; TAS traceable author statement

Genes annotated directly (22):
- Tprg1l (transformation related protein 63 regulated 1 like): acts upstream of or within, IMP (occurs in synaptic vesicle, readily releasable pool) PMID:33431696
- Snap23 (synaptosomal-associated protein 23): involved in, IEA; ISO
- Vamp8 (vesicle-associated membrane protein 8): acts upstream of or within, IMP PMID:18535671 | involved in, IBA; ISO; IEA
- Gnai3 (G protein subunit alpha i3): involved in, ISO
- Stx6 (syntaxin 6): involved in, IBA; ISO
- Cav2 (caveolin 2): involved in, IEA; ISO; ISS PMID:12743374
- Snph (syntaphilin): acts upstream of or within, ISO
- Vamp2 (vesicle-associated membrane protein 2): involved in, ISS; IBA; ISO
- Bloc1s6 (biogenesis of lysosomal organelles complex-1, subunit 6, pallidin): acts upstream of or within, TAS PMID:10610180
- C2cd5 (C2 calcium-dependent domain containing 5): acts upstream of or within, IMP PMID:21907143
- Syde1 (synapse defective 1, Rho GTPase, homolog 1 (C. elegans)): acts upstream of or within, IMP PMID:23791195
- Syt1 (synaptotagmin I): involved in, ISO; IEA
- Vav3 (vav guanine nucleotide exchange factor 3): acts upstream of or within, IGI with Vav1 PMID:15249579
- Stx7 (syntaxin 7): involved in, IBA; ISO
- Stx1a (syntaxin 1A (brain)): involved in, IBA; IEA; ISO
- Stx8 (syntaxin 8): involved in, IBA; ISO
- Dysf (dysferlin): involved in, IMP PMID:12736685
- Stx3 (syntaxin 3): involved in, IBA | acts upstream of or within, IDA PMID:18683220
- Eea1 (early endosome antigen 1): involved in, IEA; ISO
- Stx11 (syntaxin 11): involved in, IDA PMID:38198890; IEA; ISO
- Vamp7 (vesicle-associated membrane protein 7): involved in, ISO; IEA; ISS PMID:10888671
- Snap25 (synaptosomal-associated protein 25): involved in, IEA; ISO

Genes annotated directly: involved in, IBA (13):
- Syt7 (synaptotagmin VII)
- Syt11 (synaptotagmin XI)
- Gosr1 (golgi SNAP receptor complex member 1)
- Vamp3 (vesicle-associated membrane protein 3)
- Stx16 (syntaxin 16)
- Stx17 (syntaxin 17)
- Stx5a (syntaxin 5A)
- Gosr2 (golgi SNAP receptor complex member 2)
- Syt4 (synaptotagmin IV)
- Vamp1 (vesicle-associated membrane protein 1)
- Stx4a (syntaxin 4A (placental))
- Stx12 (syntaxin 12)
- Vamp9 (vesicle-associated membrane protein 9)

Further genes annotated to more specific terms (82):
- Tlk1 (tousled-like kinase 1)
- Stx2 (syntaxin 2)
- Rab7 (RAB7, member RAS oncogene family)
- Diaph3 (diaphanous related formin 3)
- Rab34 (RAB34, member RAS oncogene family)
- Snca (synuclein, alpha)
- Snap29 (synaptosomal-associated protein 29)
- Chmp3 (charged multivesicular body protein 3)
- C9orf72 (C9orf72, member of C9orf72-SMCR8 complex)
- Vps41 (VPS41 HOPS complex subunit)
- Rab20 (RAB20, member RAS oncogene family)
- Vps16 (VSP16 CORVET/HOPS core subunit)
- Nkd2 (naked cuticle 2)
- Plekhm2 (pleckstrin homology and RUN domain containing M2)
- Chmp1b (charged multivesicular body protein 1B)
- Plekhm1 (pleckstrin homology and RUN domain containing M1)
- Chmp1a (charged multivesicular body protein 1A)
- Samd9l (sterile alpha motif domain containing 9-like)
- Sec22b (SEC22 homolog B, vesicle trafficking protein)
- Rab14 (RAB14, member RAS oncogene family)
- Rab2a (RAB2A, member RAS oncogene family)
- Snap47 (synaptosomal-associated protein, 47)
- Rab39a (RAB39A, member RAS oncogene family)
- Vti1a (vesicle transport through interaction with t-SNAREs 1A)
- Stxbp2 (syntaxin binding protein 2)
- Chmp7 (charged multivesicular body protein 7)
- Yipf4 (Yip1 domain family, member 4)
- Prrt2 (proline-rich transmembrane protein 2)
- Pla2g5 (phospholipase A2, group V)
- Ykt6 (YKT6 v-SNARE homolog (S. cerevisiae))
- Pikfyve (phosphoinositide kinase, FYVE type zinc finger containing)
- Vps11 (VPS11, CORVET/HOPS core subunit)
- Stx1b (syntaxin 1B)
- Vps33a (VPS33A CORVET/HOPS core subunit)
- Epg5 (ectopic P-granules 5 autophagy tethering factor)
- Unc13a (unc-13 homolog A)
- Stxbp6 (syntaxin binding protein 6 (amisyn))
- Rab8a (RAB8A, member RAS oncogene family)
- Myh9 (myosin, heavy polypeptide 9, non-muscle)
- Chmp5 (charged multivesicular body protein 5)
- Chmp6 (charged multivesicular body protein 6)
- Rab7b (RAB7B, member RAS oncogene family)
- Stxbp1 (syntaxin binding protein 1)
- Yipf7 (Yip1 domain family, member 7)
- Vps4a (vacuolar protein sorting 4A)
- Yipf5 (Yip1 domain family, member 5)
- Rufy4 (RUN and FYVE domain containing 4)
- Cltrn (collectrin, amino acid transport regulator)
- Vti1b (vesicle transport through interaction with t-SNAREs 1B)
- Uvrag (UV radiation resistance associated gene)
- Myh10 (myosin, heavy polypeptide 10, non-muscle)
- Arl8b (ADP-ribosylation factor-like 8B)
- Chmp4c (charged multivesicular body protein 4C)
- Atp13a2 (ATPase type 13A2)
- Chmp2a (charged multivesicular body protein 2A)
- Chmp2b (charged multivesicular body protein 2B)
- Vps18 (VPS18 CORVET/HOPS core subunit)
- Uso1 (USO1 vesicle docking factor)
- Pip4k2c (phosphatidylinositol-5-phosphate 4-kinase, type II, gamma)
- Vps39 (VPS39 HOPS complex subunit)
- Tgfbrap1 (transforming growth factor, beta receptor associated protein 1)
- Chmp1b2 (charged multivesicular body protein 1B2)
- Pip4k2a (phosphatidylinositol-5-phosphate 4-kinase, type II, alpha)
- Stx19 (syntaxin 19)
- Sox30 (SRY (sex determining region Y)-box 30)
- Rab4b (RAB4B, member RAS oncogene family)
- Tmem175 (transmembrane protein 175)
- Rubcnl (RUN and cysteine rich domain containing beclin 1 interacting protein like)
- Rufy1 (RUN and FYVE domain containing 1)
- Vps8 (VPS8 CORVET complex subunit)
- Cln3 (CLN3 lysosomal/endosomal transmembrane protein, battenin)
- Vamp4 (vesicle-associated membrane protein 4)
- Chmp4b (charged multivesicular body protein 4B)
- Trarg1 (trafficking regulator of GLUT4 (SLC2A4) 1)
- Spg11 (SPG11, spatacsin vesicle trafficking associated)
- Tom1 (target of myb1 trafficking protein)
- Lmx1b (LIM homeobox transcription factor 1 beta)
- Snapin (SNAP-associated protein)
- Pip4k2b (phosphatidylinositol-5-phosphate 4-kinase, type II, beta)
- AU040320 (expressed sequence AU040320)
- Bet1 (Bet1 golgi vesicular membrane trafficking protein)
- Ankfy1 (ankyrin repeat and FYVE domain containing 1)
